Microalbuminuric Diabetic Nephropathy
Homo sapiens, Harmonizome dataset DisGeNET Gene-Disease Associations

Link: https://www.disgenet.org/browser/0/1/0/C0403518
Set type: disease
Association: gene-disease associations curated from genetic association studies
Measurement: genetic association by data aggregation from genome-wide association and other genetic association studies

Genes (8):
ADIPOQ, AKAP7, ALB, AMOT, CAPG, CD46, REN, SPP1
